Cell type: Mature macrophage, Brain, Glioblastoma
Species: Mus musculus
Database: CellMarker 2.0
Papers: Single-cell profiling of myeloid cells in glioblastoma across species and disease stage reveals macrophage competition and specialization. Nature neuroscience 2021 (PMID 33782623)
Tissue: Brain
Condition: Glioblastoma

Marker genes (2):
- Igf1 (insulin-like growth factor 1): experiment (PMID 33782623)
- C1qa (complement component 1, q subcomponent, alpha polypeptide): experiment (PMID 33782623)
